Transcription factor: NFXL1 (nuclear transcription factor, X-box binding like 1)
Species: Homo sapiens
Database: ChEA3 tissue library, upper GI
Content: genes co-expressed with the factor in samples of this tissue

Co-expressed genes (300):
SMCO1, MAMLD1, BET1, EDARADD, H2AC19, MRPL33, ZNF682, NMB, ARL3, RPL31P52, RP11-1109M24.7, CTD-2182N23.1, RPS15AP40, SLC4A3, RP11-759F5.1, RP11-163G10.4, RPL8P2, BTN2A2, SPCS2P1, RPS5, CMC1, MICU3, COX17, GSTA2, PNMT,
TMED4, CHRNA6, YRDC, HNRNPA3P9, HIKESHI, BRD3, RPS15A, AFM, ADAM7, TSPYL3, RPL12P2, RPL37, RP11-697H10.1, FOLR1, NANS, PHETA2, JADE1, H2AC8, MYO16, NHS, AC007365.4, TTPA, ZNF671, RP11-566K19.12, HPS4,
ZNF815P, PRICKLE3, RP11-14C10.2, DNAJC2, PTRHD1, MCMDC2, NDUFA5P11, ZNF91, RRAGB, ZNF780B, ARMC2, MKRN2OS, MROH8, FNIP2, NUDCD1, HOXB7, RP11-111H13.1, SERINC5, ABHD18, POTEE, RPLP1P13, SETD5, RHBG, HSPD1P6, NKAIN3,
NBDY, RP11-886H22.1, PTGFR, RP11-120J4.1, ALG6, ANKRD13A, RDH14, P2RY11, CTLA4, TAF9B, ZFP82, PLEKHH3, CPNE5, RP11-603B24.1, RP11-552E4.3, SPATA32, AMZ2P1, DCP1B, CTC-512J14.5, ZNF721, GSTA5, HSPB1P2, TERF1, SLC9B1, ZNF454,
RP11-65B23.3, RPL5P5, MTCYBP3, SPDYE8, AC139103.1, RANGRF, ARID4B, RASGEF1A, GUSBP5, RALGPS2, CHKB, RPL12P35, RPS10P20, RGS17P1, GADL1, ZSWIM5P1, LRRC75A, PCDHB12, CCS, HSPD1P8, BX842568.4, RP11-618P17.4, SLC27A3, KLC3, OR51E2,
CXorf58, FMC1, SPDEF, CD28, MTND6P19, RAD9A, SUN3, ZNF610, RABL3, RPL36A, RPL10A, RABGAP1, SUPT20H, H3P12, POLR2H, RP11-517P14.7, RP11-467J12.3, RP11-378G13.2, SLC4A1APP2, PMS2, TMA7, ZNF253, ATP6V1C2, PAIP1P1, HSBP1L1,
GGH, DDTL, MAGI1, PXMP4, ATP6V1F, CLTA, ZCCHC12, CMTR2, RP11-295P9.2, RP11-471L13.3, MRPL48, DNAJC19, CHCHD7, UTP3, ARHGEF19, DISP1, OTUB1, AC005094.2, FGFBP3, ANKMY1, SLC27A5, TOMM6, RP11-374M1.9, ACAP2, TJAP1,
BTN2A3P, HMG20A, RP11-771F20.1, YES1P1, MCPH1, OVOL2, SLC68A2P, SLC25A31, ATP5MGL, TMEM205, POLI, TMEM161B, OR6M2P, CDCA7L, HMGN3, SLC9C2, RP11-158M2.6, MFAP1, RPL23AP3, SF3B5, CTD-2206N4.4, CLEC11A, ZNF17, KRT10-AS1, HMGN1P38,
HNRNPDL, PPIAP6, RP11-109L13.1, AC010150.1, TOMM70, MRPS18C, GEMIN8, RP11-326C3.16, FKBP6, DTX4, NDE1P2, ATP5MC3, UBBP1, FCHO1, AP000705.8, RPS6KL1, RP11-629F19.1, ZSWIM5P2, TULP1, RP11-569A2.2, PSMB7, RAC1P4, MUCL1, MSH3, DENND10,
PEX2, CBX3P2, AC104076.2, RPL7AP65, RPS4XP15, GNA12, ZNF12, PFN1P8, PXYLP1, NUDT17, SYT17, KLRA1P, KPNA3, IHH, AC073264.10, RP11-305M3.2, RPL28, VN1R80P, AC133965.1, HSPD1P11, MRO, HSD17B7, DCC, CYB5A, OR10AA1P,
HGD, SEC14L5, ERMARD, RP11-744K17.8, ZNF138, ATP5IF1, ZNG1F, CXorf49, CXorf49B, FLG2, BFAR, BOLL, RNF149, TMEM223, FAHD1, RGPD5, RAMACL, ADGRG4, TCF24, MGST3, POLE4, RPL7AP10, TOMM20L, CCDC138, IFT27,
GUCY1B2, FRG1EP, RGL2, RP11-667M19.1, NMNAT2, GGN, PADI4, ARPIN, RP1-228P16.7, HOXB5, MED19, RPL26, KRTCAP3, ITPRIPL1, TIGD1, PINLYP, OR8B5P, DALRD3, ARHGAP11B, ATRX, DMAC2, EDRF1, MTND1P22, AC004938.5, MTRNR2L12
